Organism: Homo sapiens
Source: ChEA3 tissue library, lung
Content: genes co-expressed with the factor in samples of this tissue

Co-expressed genes (300):
HOXC13, PAQR4, ASPNAT, CBX8, ZNF768, TRAF4, QSOX2, HOXC11, SNRNP200, FAM131C, AKAP1, UBALD1, SF3B4, HOXC10, HDGF, DBNDD1, TRAF7, PRPF19, CANT1, PELP1, SMARCD1, EEF1A2, U2AF2, KREMEN2, LSM14B,
MCM3, SMYD5, MCIDAS, SLC5A6, ECI1, GIT1, TKT, ABTB2, CUEDC1, PCNX3, EFNA3, PFDN6, FBXO41, CBX2, UBQLN4, TFAP2A, ZBTB12, PAK4, MEN1, LRRC20, RNF44, TDRKH, RAB15, PRAME, EPOP,
DNAJA3, ATIC, OTX1, CNOT3, KRT18, CNNM4, SNRPA, SACK1H, SAPCD2, ZNF687, GSK3A, SCRIB, YTHDF1, SHMT1, CHERP, LRP5, AHCY, ETV4, DROSHA, COASY, SLC25A10, POLD1, HOXC9, GPRIN1, PTBP1,
ESRRA, RCC2, HNRNPUL2-BSCL2, FBXL19, PANX2, JPT2, PIP5K1A, DYNC2I2, SIX5, ZNF787, TARS2, NR2F6, SOX12, GRIN1, SLC39A1, RHBDL1, TSSK5P, TFG, VARS1, BP-2171C21.6, TIMELESS, CTD-2318O12.1, ZNF598, PKMYT1, ALYREF,
RCCD1, TMEM132A, FOXK2, MISP, RAC3, PPM1G, DDX54, CLUH, LMTK3, TRAP1, MRPL12, CDC45, TWNK, OR1F1, DDR1, PPP2R2C, ANP32A, DAG1, FBL, ENTPD2, DUS1L, WNT7B, NHSL3, STRA6, PLK1,
LRRC45, G6PD, CDCA5, DHX33, CERS2, BAG6, MTA1, KLF16, ZMYND19, EDC3, TEDC2, RAI1, TRIM28, NAT14, INHBB, BCL9L, FAF2, TMEM250, RP13-254B10.1, HNRNPAB, ATXN2L, ANKRD13B, ZNF865, NRTN, SHB,
SPINDOC, LARP1, TUFT1, UNG, PRMT5, AMH, ACTN4, TYMS, GANAB, SLC33A2, HSP90AB1, B4GALNT1, NIPSNAP1, USP5, BCAN, GLI4, TNNT1, KAT2A, MGAT5B, NCAPH, MARK2, TTLL12, PSMB4, SLC29A2, KIFC1,
SCAF1, APLP1, FIZ1, RABL6, SRSF9, PAIP1, ASIC1, LAMA5, PATZ1, ANO8, NSUN2, NCAPD2, PPFIA3, AC024937.6, TAF4, NCAPG2, ADRA2C, BAIAP2L1, NKX2-5, KRT80, EFTUD2, PTPRH, RHOV, MYPOP, APH1A,
SAMD1, TK1, LYSMD1, ILF2, PHKA1, HNRNPA0, NELFB, YWHAG, PCDHA11, MLF2, PCSK4, ADGRL1, BBC3, SLC7A5, REPIN1, SSRP1, PSMD4, VPS72, COPG2, SSH3, FOXM1, MRGBP, MAFG, EIF5A, PRRC2A,
COCH, FANCI, EPN3, ATXN7L3, RMI2, MAZ, CLSTN1, TELO2, RP11-22B23.2, PPP1R26, FANCG, CTDNEP1, HNRNPL, RP11-496I2.5, KMT5C, SLC7A1, SLC16A13, CCT7, TOM1L1, NUP210, PRMT2IP, DNMT3B, NKX2-8, BRMS1L, NKX6-1,
PLPP2, IL22RA1, TRIM16, RPP25, SENP3, AGRN, CYP26B1, MACROD1, CAD, ENTR1, ARHGAP39, FADD, KRT7, OCRL, MAGEF1, PICK1, POC1A, COL23A1, ULK1, TMEM198, PYCR1, DHRS11, ARHGEF19, SMPD4, TRMT61A,
GTSE1, SLC4A11, VSIG10L, TMEM52, CTTN, ESPL1, VPS37D, NUP85, PKP3, ATP2A2, PRR22, ATP6V1E2, SLC1A5, IER5L, SF3A2, ANKS6, TARS1, TARBP2, BUB1B, GTF2H4, INCENP, PPP1R16A, UBE2O, LIG1, SETD1A

Transcription factor: DLX4 (distal-less homeobox 4)
